# magnesium protoporphyrin IX methyltransferase activity

Organism: Arabidopsis thaliana
Source: Gene Ontology annotations
Aspect: molecular function
Evidence codes: IDA direct assay; IEA electronic annotation; IMP mutant phenotype

Catalysis of the reaction: Mg-protoporphyrin IX + S-adenosyl-L-methionine = Mg-protoporphyrin IX 13-monomethyl ester + S-adenosyl-L-homocysteine.

Genes annotated directly (1):
- CHLM (magnesium-protoporphyrin IX methyltransferase): enables, IDA PMID:11784318; IMP PMID:17135235; IEA

Identifier: GO:0046406
Synonyms: magnesium-protoporphyrin O-methyltransferase activity
Parent terms: is a O-methyltransferase activity; is a S-adenosylmethionine-dependent methyltransferase activity
